Gene set: il10ra
Organism: Homo sapiens
Source: Harmonizome dataset GeneRIF Biological Term Annotations
Set type: biological term
Association: gene-biological term associations from literature-supported statements describing functions of genes
Measurement: association by literature curation
interleukin 10 receptor, alpha. The protein encoded by this gene is a receptor for interleukin 10. This protein is structurally related to interferon receptors. It has been shown to mediate the immunosuppressive signal of interleukin 10, and thus inhibits the synthesis of proinflammatory cytokines. This receptor is reported to promote survival of progenitor myeloid cells through the insulin receptor substrate-2/PI 3-kinase/AKT pathway. Activation of this receptor leads to tyrosine phosphorylation of JAK1 and TYK2 kinases. Two transcript variants, one protein-coding and the other not protein-coding, have been found for this gene. [provided by RefSeq, Jan 2009] (NCBI Entrez Gene Database, 3587)

Genes (5):
- TLR4 (toll like receptor 4)
- IL10RB (interleukin 10 receptor subunit beta)
- IL10 (interleukin 10)
- TNF (tumor necrosis factor)
- IL10RA (interleukin 10 receptor subunit alpha)
